Gene set: Mitral Valve Prolapse Syndrome
Species: Homo sapiens
Database: Enrichr library DisGeNET
Set type: genes associated with a disease
Resource: https://www.disgenet.org

Genes (63):
ABCC6, ACE, ACE2, AGT, AGTR1, ATP6V1E1, B3GAT3, BAZ1B, BCOR, BMP4, BRAF, CBS, CHST3, CLIP2, COL1A1, COL1A2, COL2A1, COL3A1, COL5A1, COL5A2, DCHS1, ELN, F2, FBN1, FBN2,
FIBP, FLNA, FMR1, GNAS, GTF2I, GTF2IRD1, HRAS, KRAS, LIMK1, LMCD1, LTBP3, MAP3K7, MMP3, MVP, PLAU, PLD1, PLG, PLOD1, POLG, PTPN11, RAF1, REN, RFC2, RPL5, RPS6KA3,
SH3PXD2B, SKI, SLC6A2, SMAD3, TBL2, TGFB2, TNXB, TRPS1, TSHR, VPS13B, VWF, XYLT2, ZNF469
